Organism: Saccharomyces cerevisiae S288C
Source: Gene Ontology annotations
Aspect: biological process
Evidence codes: IBA biological aspect of ancestor; IEA electronic annotation; IMP mutant phenotype

Genes annotated directly (1):
- BDS1 (sulfuric ester hydrolase): involved in, IMP PMID:15947202; IEA; IBA

GO term: dodecyl sulfate metabolic process
The chemical reactions and pathways involving dodecyl sulfate, commonly found as sodium dodecyl sulfate (SDS), a component of a variety of synthetic surfactants.
Identifier: GO:0018909
Synonyms: dodecyl sulfate metabolism; dodecyl sulphate metabolic process; dodecyl sulphate metabolism
Parent terms: is a sulfur compound metabolic process; is a xenobiotic metabolic process; is a oxoacid metabolic process
